Regulator (lncRNA or gene): MALAT1 (metastasis associated lung adenocarcinoma transcript 1) (part 2 of 2)
Species: Homo sapiens
Database: LncTarD

Positively regulated targets, continued:
- ST8SIA4: Breast cancer, ceRNA(miR-26a), cell migration(+);angiogenesis(+); Breast cancer, ceRNA(miR-26b), cell migration(+);angiogenesis(+); PMID 34278507
- STAT3: Non-small cell lung cancer, ceRNA(miR-124), cancer progression(+); Atherosclerosis, inflammatory response(+); Retinoblastoma, ceRNA(miR-20b-5p), cell proliferation(+);apoptosis process(-); PMID 29215698, 33022677, 32336590
- STC1: Lung adenocarcinoma, cell metastasis(-); PMID 23243023
- STMN1: Malignant glioma, ceRNA(miR-101), cell autophagy(+);cell proliferation(+); PMID 28834690
- SUZ12: Urinary bladder cancer, interact with protein, cell metastasis(+); Anaplastic large cell lymphoma, interact with protein, prognosis(-); PMID 24449823, 28412742
- TCF7L2: Hepatocellular carcinoma, interact with protein, glycolysis metabolic process(+);gluconeogenesis(-); PMID 30914432
- TERF2: Liver cancer, transcriptional regulation, cell growth(+); PMID 27782152
- TGFA: Osteosarcoma, ceRNA(miR-376a), cell proliferation(+);cancer progression(+); PMID 27458156
- TGFBR1: Polycystic ovary syndrome, ceRNA(miR-125b), TGFbeta signaling pathway(+); PMID 31557499
- TGFBR2: Polycystic ovary syndrome, ceRNA(miR-203a), TGFbeta signaling pathway(+); PMID 31557499
- TJP1: Cervical cancer, epithelial to mesenchymal transition(-); PMID 26798987
- TLR4: Periodontitis, ceRNA(miR-20a), inflammatory response(+); Myocardial inflammatory injury, ceRNA(miR-26a), cancer progression(+); PMID 31552681, 31123414
- TMX2-CTNND1: Non-small cell lung cancer, ceRNA(miR-197-3p), cell viability(+);cell growth(+); PMID 30841025
- TNF: Apoptosis and inflammation in human umbilical vein endothelial cells, cell proliferation(-);apoptosis process(+);NF-kB signaling pathway(+); PMID 32502356
- TOX: Atherosclerosis, inflammatory response(-);oxidative stress(-); PMID 31949884
- TRAF6: Hepatocellular carcinoma, ceRNA(miR-146b-5p), cell growth(+);cell metastasis(+); PMID 28404923
- TYMS: Glioblastoma, ceRNA(miR-203), chemoresistance(+); PMID 28187000
- VEGE-C: Urinary bladder cancer, ceRNA(miR-101-3p), chemoresistance(+);chemosensitivity(-); PMID 31650173
- VEGFA: Gorham's disease, ceRNA(miR-22-5p), cell proliferation(+); Breast cancer, interact with mRNA, angiogenesis(-);cell metastasis(+); Diabetes mellitus, ceRNA(miR-205-5p), cell stemness(+); Infantile hemangioma, ceRNA(miR-206), cell proliferation(+);cell invasion(+);cell migration(+); Recurrent pregnancy loss, ceRNA(miR-205;miR-15;miR-383), angiogenesis(+); Hepatocellular carcinoma, ceRNA(miR-140), angiogenesis(+);cell proliferation(+);cell migration(+); Osteosarcoma, ceRNA(miR-150-5p), angiogenesis(+); PMID 29328414, 28652379, 30349115, 31866580, 32084582, 30173780, 31693399, 34692524
- VIM: Hepatocellular carcinoma, ceRNA(miR-30a-5p), cell migration(+);cell invasion(+); Skin squamous cell carcinoma, cell proliferation(+);cell migration(+);cell invasion(+); Cervical cancer, cell invasion(+);cell migration(+);epithelial to mesenchymal transition(+); PMID 30278452, 29735442, 28252165, 26798987
- YY1AP1: Esophagus squamous cell carcinoma, interact with protein, cell stemness(+); PMID 31116509
- ZBTB4: Systemic juvenile idiopathic arthritis, ceRNA(miR-150-5p), JAK/STAT signaling pathway(+); PMID 33341002
- ZEB1: Hepatocellular carcinoma, ceRNA(miR-143-3p), cancer progression(+); Esophageal cancer, ceRNA(miR-200a), cell migration(+);cell invasion(+);epithelial to mesenchymal transition(+); Urinary bladder cancer, epithelial to mesenchymal transition(+);WNT signaling pathway(+); Pancreatic ductal adenocarcinoma, ceRNA(miR-200c-3p), tumorigenesis(+);cell proliferation(+);cell migration(+);cell invasion; Hypopharyngeal squamous cell carcinoma, ceRNA(miR-429), cell migration(+);cell invasion(+);apoptosis process(-);PI3K/AKT/mTOR signaling pathway(+); Pancreatic ductal adenocarcinoma, ceRNA(miR-200c-3p), tumorigenesis(+);cell proliferation(+);cell migration(+);cell invasion(+); Lung cancer, cell proliferation(+);chemosensitivity(+); PMID 28543721, 28635228, 22722759, 30352575, 32980391, 31133357
- ZEB2: Esophageal cancer, ceRNA(miR-200a), cell migration(+);cell invasion(+);epithelial to mesenchymal transition(+); Clear cell renal cell carcinoma, ceRNA(miR-200c), cell proliferation(+);cell metastasis(+); Urinary bladder cancer, epithelial to mesenchymal transition(+);WNT signaling pathway(+); Kidney disease, ceRNA(miR-145), epithelial to mesenchymal transition(+);fibrotic(+); Malignant glioma, ceRNA(miR-124), cell proliferation(+);cell cycle(+);apoptosis process(+); PMID 28635228, 26461224, 22722759, 31081103, 33078370

Negatively regulated targets (66):
- MIR429 (microRNA 429): Cervical cancer, sponse, apoptosis process(-);cell invasion(+); PMID 30515786
- TIA1 (TIA1 cytotoxic granule associated RNA binding protein): Pancreatic ductal adenocarcinoma, cell autophagy(+); PMID 27371730
- MIR145 (microRNA 145): Breast cancer, angiogenesis(+); Cervical cancer, sponge, radiosensitivity(+); Kidney disease, sponge, epithelial to mesenchymal transition(+);fibrotic(+); Cervical cancer, sponge, cancer progression(+); PMID 30226550, 26311052, 31081103, 32154165
- miR-125b-5p: Multiple myeloma, sponge, MAPK signaling pathway(+);PI3K/AKT/mTOR signaling pathway(+);p53 signaling pathway(+); PMID 34919276
- CASP3 (caspase 3): Alzheimer's disease, cell proliferation(-);apoptosis process(+); PMID 30043735
- p-ERBB3: Lung cancer, chemoresistance(+);ERBB3/PI3K/AKT signaling pathway(+);ERBB3/MAPK/ERK signaling pathway(+); PMID 31014050
- AQP4 (aquaporin 4): Brain edema, cancer progression(-); PMID 31218751
- MIR140 (microRNA 140): Malignant glioma, blood-tumor barrier(-); PMID 26619802
- DCTN6 (dynactin subunit 6): Esophagus squamous cell carcinoma, cell proliferation(-); PMID 25538231
- MIR146A (microRNA 146a): Kidney injury, NF-kB signaling pathway(+);tumorigenesis(+); Osteomyelitis, cell proliferation(+);apoptosis process(-); PMID 29115409, 31472145
- miR-503-5p: Ovarian cancer, sponge, cell proliferation(+);apoptosis process(-); PMID 31496733
- YAP1 (Yes1 associated transcriptional regulator): Pancreatic cancer, Hippo/YAP signaling pathway(+);cell proliferation(-);cell migration(-);cell invasion(-);apoptosis process(+); PMID 29215734
- MIR216B (microRNA 216b): Non-small cell lung cancer, sponge, apoptosis process(-); PMID 34896788
- IL22 (interleukin 22): Coronary artery disease, inflammatory response(+);chemoresistance(+); PMID 33331582
- BRCA1 (BRCA1 DNA repair associated): Sepsis, cancer progression(+); PMID 31830649
- miR-101: Glioblastoma, sponge, chemoresistance(+); Lung cancer, sponse, chemoresistance(+); Colorectal cancer, sponge, cell proliferation(+);apoptosis process(-); PMID 29479863, 32119915, 30417217, 31372165
- PPM1E (protein phosphatase, Mg2+/Mn2+ dependent 1E): Osteoblast injury, cell injury(-);PPM1E/AMPK signaling pathway(+); PMID 30439702
- miR-448: Breast cancer, cell migration(+);cell invasion(+); PMID 26917489
- miR-124: Cervical cancer, sponge, cancer progression(+); Osteonecrosis, cell differentiation(+); Lung cancer, sponse, cell proliferation;cell invasion;cell metastasis;apoptosis process; PMID 32154165, 32714991, 30417217
- ABI3BP (ABI family member 3 binding protein): Gallbladder cancer, transcriptional regulation, cell growth(+);senescence(-);cell proliferation(+);cell migration(+);cell invasion(+); PMID 31174563
- p-EGFR: Lung cancer, chemoresistance(+);ERBB3/PI3K/AKT signaling pathway(+);ERBB3/MAPK/ERK signaling pathway(+); PMID 31014050
- PDX1 (pancreatic and duodenal homeobox 1): Type 1 diabetes mellitus, histone modification, insulin synthesis(-); PMID 32243891
- MIR155 (microRNA 155): Malignant glioma, cell viability(-); PMID 27904771
- CDK6 (cyclin dependent kinase 6): Multiple myeloma, tumor-suppressive function(-); PMID 29290968
- PROM1 (prominin 1): Breast cancer, transcriptional regulation, epithelial to mesenchymal transition(-); PMID 27197265
- NPHS1 (NPHS1 adhesion molecule, nephrin): Kidney disease, cell proliferation(-);apoptosis process(+); PMID 33232688
- ITGB4 (integrin subunit beta 4): Colon cancer, cell migration(-);cell invasion(-); Breast cancer, cell migration(-);cell invasion(-); PMID 29574704, 29739426, 30349115
- miR-127-5p: Osteoarthritis, sponge, cell proliferation(+);PI3K/AKT signaling pathway(+); PMID 28590075
- MIR375 (microRNA 375): Cervical cancer, sponge, epithelial to mesenchymal transition(-); PMID 27658300
- p-AKT: Lung cancer, chemoresistance(+);ERBB3/PI3K/AKT signaling pathway(+);ERBB3/MAPK/ERK signaling pathway(+); PMID 31014050
- ROBO1 (roundabout guidance receptor 1): Lung adenocarcinoma, cell metastasis(-); Esophagus squamous cell carcinoma, cell migration(-);cell invasion(-); PMID 23243023, 25538231
- MIR205 (microRNA 205): Renal cell carcinoma, sponge, cell proliferation(+);cell invasion(+);apoptosis process(-); PMID 25600645
- miR-200s: Endometriosis, sponge, epithelial to mesenchymal transition(+); PMID 30500775
- ADAMTS1 (ADAM metallopeptidase with thrombospondin type 1 motif 1): Ovarian cancer, cell growth(+);cell migration(+); PMID 27227769
- MIR96 (microRNA 96): Acute myeloid leukemia, sponge, cell proliferation(+);apoptosis process(-);chemosensitivity(-);cell viability(+); PMID 30970520
- miR-194-5p: Colorectal cancer, sponge, cell growth(+);cell metastasis(+); PMID 31311811
- miR-142-3p: Cervical cancer, sponge, cell invasion(+);cell migration(+); PMID 29704494
- TP53 (tumor protein p53): Hepatocellular carcinoma, histone modification, cell proliferation(+);apoptosis process(-); PMID 28973437
- SFPQ (splicing factor proline and glutamine rich): Adrenocortical cancer, transcriptional regulation, cell invasion(+);cell migration(+); PMID 31085769
- miR-203a-3p: Diabetic retinopathy, sponge, cell proliferation(+);cell migration(+); PMID 31689123
- ITGA4 (integrin subunit alpha 4): Cancer, interact with mRNA, tumorigenesis(+);cell invasion(+); PMID 34912717
- p-ERK: Lung cancer, chemoresistance(+);ERBB3/PI3K/AKT signaling pathway(+);ERBB3/MAPK/ERK signaling pathway(+); PMID 31014050
- CDH1 (cadherin 1): Skin squamous cell carcinoma, cell proliferation(+);cell migration(+);cell invasion(+); Pancreatic cancer, histone modification, cell migration(+);cell invasion(+); Colorectal cancer, histone modification, chemoresistance(+); Cervical cancer, cell invasion(+);cell migration(+);epithelial to mesenchymal transition(+); Urinary bladder cancer, epithelial to mesenchymal transition(+);WNT signaling pathway(+); Esophagus squamous cell carcinoma, cell proliferation(+);cell migration(+);cell stemness(+); Osteosarcoma, histone modification, cell metastasis(+); Urinary bladder cancer, epigenetic regulation, cell metastasis(+); PMID 29735442, 26848980, 28069878, 28252165, 26798987, 27658300, 22722759, 29739426, 28388584, 24449823
- CDKN1B (cyclin dependent kinase inhibitor 1B): Mantle cell lymphoma, histone modification, cell proliferation(+);apoptosis process(-); PMID 27998273
- miR-126-5p: Colorectal cancer, sponge, epithelial to mesenchymal transition(+);angiogenesis(+); PMID 30531836
- MIA2 (MIA SH3 domain ER export factor 2): Lung adenocarcinoma, cell metastasis(-); Esophagus squamous cell carcinoma, cell migration(-);cell invasion(-); PMID 23243023, 25538231
- MIR200C (microRNA 200c): Ovarian cancer, sponge, cell viability(+);cell migration(+);cell invasion(+); Endometriosis, sponge, cell proliferation(+);cell migration(+); Endometrial adenocarcinoma, sponge, cell invasion(-);cell migration(-); PMID 28899458, 29116025, 27693631
- miR-144-3p: Myocardial infarction, apoptosis process(+); PMID 31227612
- miR-181a-5p: Multiple myeloma, sponge, cell proliferation(+);apoptosis process(-); PMID 31397203
- miR-22-3p: Renal cell carcinoma, sponge, cell proliferation(+);cell migration(+);PI3K/AKT signaling pathway(-); PMID 30431104
- TGFB1 (transforming growth factor beta 1): Ovarian cancer, interact with mRNA, cell motility(-);cell invasion(-); PMID 34884451
- PCDH10 (protocadherin 10): Gastric cancer, histone modification, cell metastasis(+); PMID 26871474
- MIR150 (microRNA 150): Sepsis, sponge, apoptosis process(+); PMID 33181172
- podocin: Kidney disease, cell proliferation(-);apoptosis process(+); PMID 33232688
- HNF4G (hepatocyte nuclear factor 4 gamma): Esophagus squamous cell carcinoma, cell migration(-);cell invasion(-); PMID 25538231
- MIR204 (microRNA 204): Lung cancer, sponse, cell proliferation;cell invasion;cell metastasis;apoptosis process; Lung cancer, sponse, epithelial to mesenchymal transition(+); PMID 30417217
- FAS (Fas cell surface death receptor): Lung adenocarcinoma, cell cycle(+); PMID 29632545
- miR-140-5p: Hepatocellular carcinoma, sponge, chemoresistance(-); PMID 34907642
- MIR497 (microRNA 497): Myocardial infarction, sponge, angiogenesis(+); PMID 32393784
- MMP19 (matrix metallopeptidase 19): Ovarian cancer, cell growth(+);cell migration(+); PMID 27227769
- vimentin: Lung adenocarcinoma, cell migration(-);cell invasion(-); PMID 31933847
- CD80 (CD80 molecule): Newborn respiratory distress syndrome, apoptosis process(+); PMID 30243953
- MIR199B (microRNA 199b): Spinal cord injury, sponge, inflammatory response(+); PMID 29631367
- EPCAM (epithelial cell adhesion molecule): Colon cancer, cell migration(-);cell invasion(-); Breast cancer, cell migration(-);cell invasion(-); PMID 29574704, 29739426
- MIR328 (microRNA 328): Chronic myelogenous leukemia, sponge, cell proliferation(+);cell cycle(+); PMID 30366670
- miR-20b-5p: Colorectal cancer, sponge, cell migration(+);cell invasion(+);tumorigenesis(+); PMID 30716387

Targets reported both ways (25):
- CTHRC1 (collagen triple helix repeat containing 1): Lung adenocarcinoma, cell motility(+); Esophagus squamous cell carcinoma, cell migration(-);cell invasion(-); PMID 20937273, 29739426, 25538231
- ELAVL1 (ELAV like RNA binding protein 1): Kidney disease, ceRNA(miR-23c), apoptosis process(-); Breast cancer, interact with protein, epithelial to mesenchymal transition(-); Pancreatic ductal adenocarcinoma, interact with protein, cell autophagy(+); Aortic valve disease, ceRNA(miR-191-3p), cell differentiation(+); PMID 27964927, 27197265, 27371730, 31301902
- MMP9 (matrix metallopeptidase 9): Epithelial ovarian cancer, epithelial to mesenchymal transition(+);PI4K/AKT signaling pathway(+); Osteosarcoma, cell proliferation(+);cell metastasis(+); Gastric cancer, tumorigenesis(+);angiogenesis(+);cell metastasis(+);vasculogenic mimicry(+); Malignant glioma, cell invasion(+); Lung adenocarcinoma, cell migration(-);cell invasion(-); Tongue squamous cell carcinoma, cell proliferation(+);cell migration(+);cell invasion(+); PMID 28770968, 25431257, 28268166, 26938295, 31933847, 30657561
- CDH2 (cadherin 2): Cervical cancer, epithelial to mesenchymal transition(-); Urinary bladder cancer, cell metastasis(+); PMID 27658300, 24449823
- MCL1 (MCL1 apoptosis regulator, BCL2 family member): Gallbladder cancer, ceRNA(miR-363-3p), cancer progression(+); Multiple myeloma, tumor-suppressive function(-); PMID 27420766, 29290968
- CCT4 (chaperonin containing TCP1 subunit 4): Lung adenocarcinoma, cell motility(+); Esophagus squamous cell carcinoma, cell migration(-);cell invasion(-); PMID 20937273, 29739426, 25538231
- ATG5 (autophagy related 5): Gastric cancer, ceRNA(miR-30b), chemoresistance(+); Gastric cancer, ceRNA(miR-30e), cell autophagy(-);chemosensitivity(+); PMID 30365113, 31926239
- HIF1A (hypoxia inducible factor 1 subunit alpha): Renal ischemia-reperfusion injury, inflammatory response(+); Endometriosis, cell autophagy(+); PMID 30277425, 30324652
- CDKN1A (cyclin dependent kinase inhibitor 1A): Endometriosis, ERK/MAPK signaling pathway(+);cell proliferation(+); Lung adenocarcinoma, cell cycle(+); Esophagus squamous cell carcinoma, cell proliferation(-); Mantle cell lymphoma, histone modification, cell proliferation(+);apoptosis process(-); PMID 30371869, 29632545, 25538231, 27998273
- MAPK1 (mitogen-activated protein kinase 1): Gastric cancer, tumorigenesis(+);angiogenesis(+);cell metastasis(+);vasculogenic mimicry(+); Malignant glioma, cell growth(+);ERK/MAPK signaling pathway(+); Coronary atherosclerotic heart disease, ceRNA(miR-15b-5p), cell autophagy(-);mTOR signaling pathway(+);cell viability(+);apoptosis process(-); PMID 28268166, 26938295, 30787203
- CTNNB1 (catenin beta 1): Skin squamous cell carcinoma, cell proliferation(+);cell migration(+);cell invasion(+); Esophagus squamous cell carcinoma, cell proliferation(+);cell migration(+);cell stemness(+); Cervical cancer, epithelial to mesenchymal transition(-); Oral squamous cell carcinoma, cell metastasis(+);epithelial to mesenchymal transition(+); Gastric cancer, tumorigenesis(+);angiogenesis(+);cell metastasis(+);vasculogenic mimicry(+); Rheumatoid arthritis, DNA methylation, WNT signaling pathway(-);cell proliferation(-);inflammatory response(-); PMID 29735442, 27015363, 26798987, 26522444, 28268166, 30909750
- miR-129-5p: Triple-receptor negative breast cancer, sponge, cell proliferation(+);cell invasion(+);cancer progression(+); Neuropathic pain, cancer progression(+); PMID 28915533, 32065547
- FOXA1 (forkhead box A1): Hepatocellular carcinoma, ceRNA(miR-3064-5p), angiogenesis(-); Anaplastic thyroid carcinoma, ceRNA(miR-200a-3p), cell proliferation(+);cell migration(+);cell invasion(+);apoptosis process(-);tumor growth(+);cell autophagy(-); PMID 31914639, 31500506
- RBFOX2 (RNA binding fox-1 homolog 2): Ovarian cancer, cell proliferation(+);cell invasion(+);apoptosis process(+); Ovarian cancer, cancer progression(+); PMID 30294913
- Caspase3: Kidney disease, cell proliferation(-);apoptosis process(+); Endometriosis, cell proliferation(+);apoptosis process(-); PMID 33232688, 32809092
- HMGB1 (high mobility group box 1): Colon cancer, ceRNA(miR-129-5p), cancer progression(+); Multiple myeloma, protein stability, cell autophagy(+);apoptosis process(-); Osteosarcoma, ceRNA(miR-142-3p;miR-129-5p), cell growth(+);apoptosis process(-); Myocardial inflammatory injury, ceRNA(miR-26a), cancer progression(+); Kidney injury, ceRNA(miR-370-3p), cell proliferation(-);apoptosis process(+); Neuropathic pain, cancer progression(+); PMID 29226325, 28295550, 28346809, 31123414, 32998017, 32065547
- NFKB1 (nuclear factor kappa B subunit 1): Renal ischemia-reperfusion injury, inflammatory response(+); Liver cancer, chemosensitivity(-);apoptosis process(+); Oral squamous cell carcinoma, cell metastasis(+);epithelial to mesenchymal transition(+); Brain edema, cancer progression(-); Myocardial inflammatory injury, ceRNA(miR-26a), cancer progression(+); Mycoplasma pneumoniae pneumonia, inflammatory response(+); Newborn respiratory distress syndrome, interact with protein, apoptosis process(+); Cervical cancer, ceRNA(miR-625-5p), cell growth(-); PMID 30277425, 29702091, 26522444, 31218751, 31123414, 33134293, 30243953, 32152961
- CXCL5 (C-X-C motif chemokine ligand 5): Hepatitis, inflammatory response(+);fibrotic(+); Non-small cell lung cancer, cell migration(+);cell invasion(+); Non-small cell lung cancer, cell proliferation(+);cell migration(+);ERK/MAPK signaling pathway(+);cell invasion(+); PMID 28993096, 26884862, 31293277
- MIR200A (microRNA 200a): Lung cancer, sponge, cell proliferation(+);chemosensitivity(+); Hepatocellular carcinoma, sponge, cell proliferation(+);cell migration(+);cell invasion(+);apoptosis process(-); PMID 31133357, 31347327
- BCL2 (BCL2 apoptosis regulator): Urinary bladder cancer, ceRNA(miR-125b), apoptosis process(-);cell invasion(+); Alzheimer's disease, cell proliferation(-);apoptosis process(+); Non-small cell lung cancer, prognosis(+); Retinoblastoma, cell growth(-);apoptosis process(+); Breast cancer, ceRNA(miR-485-3p), chemoresistance(+); Endometriosis, cell proliferation(+);apoptosis process(-); PMID 29151968, 30043735, 25036876, 32894536, 32897218, 32809092
- BAX (BCL2 associated X, apoptosis regulator): Alzheimer's disease, cell proliferation(-);apoptosis process(+); Retinoblastoma, cell growth(+);apoptosis process(-); Breast cancer, ceRNA(miR-485-3p), chemoresistance(+); Endometriosis, cell proliferation(+);apoptosis process(-); Apoptosis and inflammation in human umbilical vein endothelial cells, cell proliferation(-);apoptosis process(+);NF-kB signaling pathway(+); PMID 30043735, 32894536, 32897218, 32809092, 32502356
- MAPK3 (mitogen-activated protein kinase 3): Ovarian cancer, cell proliferation(+);cell invasion(+); Malignant glioma, cell growth(+);ERK/MAPK signaling pathway(+); PMID 27565324, 26938295
- MMP2 (matrix metallopeptidase 2): Epithelial ovarian cancer, epithelial to mesenchymal transition(+);PI3K/AKT signaling pathway(+); Malignant glioma, cell invasion(-); Gastric cancer, tumorigenesis(+);angiogenesis(+);cell metastasis(+);vasculogenic mimicry(+); PMID 28770968, 26938295, 28268166
- ABCB1 (ATP binding cassette subfamily B member 1): Breast cancer, ceRNA(miR-485-3p), chemoresistance(+); PMID 32897218; Colorectal cancer, chemosensitivity(+); PMID 30716387
- IL6 (interleukin 6): Brain edema, cancer progression(-); Apoptosis and inflammation in human umbilical vein endothelial cells, cell proliferation(-);apoptosis process(+);NF-kB signaling pathway(+); PMID 31218751, 32502356

Targets, other relation (6):
- RBG2: Cervical cancer, ceRNA(miR-124), cell invasion(-);cell metastasis(-); PMID 32154165
- CTLA4 (cytotoxic T-lymphocyte associated protein 4): Asthma, ceRNA(miR-155), cell differentiation(+); PMID 32292999
- CCAR2 (cell cycle and apoptosis regulator 2): Hepatocellular carcinoma, interact with protein, cell proliferation(+);apoptosis process(-); PMID 28973437
- MIR206 (microRNA 206): Cervical cancer, sponge, cancer progression(+); PMID 32154165
- E2F1 (E2F transcription factor 1): Breast cancer, interact with protein, chemoresistance(+); PMID 34964205
- TEAD1 (TEA domain transcription factor 1): Breast cancer, protein stability, cell metastasis(+); PMID 30349115
